Organism: Homo sapiens
Source: Probes & Drugs

Targets (7):
- CYP2D6 (cytochrome P450 family 2 subfamily D member 6 (gene/pseudogene)): biochemical pActivity 5.3
- CYP2C19 (cytochrome P450 family 2 subfamily C member 19): biochemical pActivity 4.75
- GSK3B (glycogen synthase kinase 3 beta): biochemical pActivity 6.16
- GSK3A (glycogen synthase kinase 3 alpha): biochemical pActivity 5.88
- CYP3A4 (cytochrome P450 family 3 subfamily A member 4): biochemical pActivity 4.85
- ALDH1A1 (aldehyde dehydrogenase 1 family member A1): biochemical pActivity 4.65
- CYP1A2 (cytochrome P450 family 1 subfamily A member 2): biochemical pActivity 5.4

Compound: WAY-646396
